Disease: aminoglycoside-induced deafness
Species: Rattus norvegicus
Database: Rat Genome Database disease ontology annotations
Description: A drug-induced hearing loss characterized by hearing loss induced by therapeutic doses of aminoglycoside antibiotics that has material basis in mutation in the mitochondrial genes MTRNR1 or MTCO1 in combination with homozygous mutation in TRMU on chromosome 22q13.31.
Identifier: DOID:0111734
Synonyms: streptomycin-induced deafness; streptomycin ototoxicity
Parent terms: is a drug-induced hearing loss; is a sensorineural hearing loss
Evidence codes: ISO sequence orthology

Genes annotated directly (1):
- Trmu (tRNA mitochondrial 2-thiouridylase): ISO from CTD; ISO from OMIM; ISO from ClinVar PMID:16199547
